Set: Cervical squamous cell carcinoma
Species: Homo sapiens
Database: Enrichr library Jensen DISEASES
Set type: genes associated with a disease
Resource: http://diseases.jensenlab.org/

Genes (10):
ARMCX1 CRCT1 DNAJC9 HSA-MIR-141-5P HSA-MIR-3162-5P KLHDC7B MIR2392 MIR3147 MIR4484 OSMR
